Kinase: OXSR1 (oxidative stress responsive kinase 1)
Species: Homo sapiens
Database: KEA3, GTEx.coexp library
Content: genes co-expressed with the kinase across GTEx samples

Co-expressed genes (300):
HDGF, MCPH1, DENR, RPAP3, MED20, KCTD5, DIAPH1, CENPL, RBM15, MTPN, SMC4, NOP14, PIGN, APEX2, ZNF430, GMEB1, VRK2, PINX1, CYREN, CSTF2, B3GNT5, WDR4, YARS2, VPS26C, CRNKL1,
RIC1, ABRAXAS2, HUS1, NANP, CPSF2, ZNF410, UBL7-DT, RRM1, PALB2, CSNK1A1, EFL1, NOL10, NEDD1, PPP2R5E, LCORL, SMARCAL1, RINT1, FASTKD2, LRRC42, SMG1P3, LSM12, FCF1, TMOD3, ZNF426, TNPO3,
VPS4B, MED1, USP39, RNASEH1, SMCR8, NEIL3, MARCHF7, SHQ1, RAMAC, TMPPE, NUDT19, MASTL, TTC27, TDG, G3BP1, TGS1, BMAL2, ARK2N, SLC25A51, APOOL, YME1L1, DLEU1, HOXA1, RPIA, DHX8,
NIP7, DCTN5, AFG2B, NCK1, LDHA, ZNF81, AQR, NFKB1, SRFBP1, SCYL2, DGCR11, TCAF2, WDR43, SMG1P6, ZNF526, ZNF264, ELF1, APLF, UTP15, NUP37, SZRD1, CDKAL1, PSME3, EFTUD2, RBL1,
POLR3D, TIMM29, TAF2, KRR1, INTS13, MARS2, DCLRE1C, DCUN1D5, PTBP3, ZW10, RBM7, GART, UTP14A, PLAA, EIF3C, TAF1B, GAR1, CRYBG1, NME6, NUP153, NR2C2, ZNF654, MEAK7, MED6, NAA15,
SMG1P5, POLA1, PRDM1, ZNF770, ALG10B, BLOC1S4, ALG11, LNPEP, DHX37, VTI1A, ISY1, NUTM2B-AS1, TRIM38, TOX4, CDC73, TIPRL, BCL10, SERBP1, WDR26, MSH3, METAP1, EIF2S1, METTL2A, RIOK3, PHF5A,
HMGA1, TMEM69, EIF5A, EIF2S2, GID8, HMGXB4, RAP2B, SAAL1, TICRR, IPMK, PGGT1B, INCENP, RCOR1, WAPL, ARF6, MALT1, STX17, GNL3L, PMM2, LRRC57, TSR1, AMMECR1, HAPSTR1, POLH, DUSP11,
STYX, MRE11, SPTY2D1, HAUS2, ZBTB2, WDR3, GNL2, ZDHHC5, BLOC1S5, BYSL, SMNDC1, NOM1, NHEJ1, NDC1, POLE2, NRBP1, EEA1, ZCCHC4, RNF111, GNAI3, SCAF11, PYROXD1, MRPS10, ZNF383, NSMCE2,
NCOA3, NIFK, STAG1, VPS25, ZNF805, ZBED4, NOC3L, WDR70, CDYL, PBDC1, ARPC2, GPN1, LLPH, ACTR3, UCK2, SLC16A1-AS1, SLC7A6OS, MOSPD1, RAB5IF, NIPA2, RNF169, PRICKLE3, CDK12, PPP2R2A, ACBD3,
MTF1, SERTAD2, AGO2, EMG1, BORA, PCBP1, ETF1, TEC, CAST, NSUN2, FBXO48, DPP3, BACH1, ASCC3, RBM27, PVT1, MYNN, NOP16, MCMBP, DDX6, PRPF18, CWC22, ALKBH1, ANAPC1, DAPP1,
SNRPB, SLC30A6, PRPF4, ATF1, RAB10, PA2G4, RAD23B, PLIN3, NAA50, NOL11, UBE2A, NKIRAS2, POLR1H, SEC24A, GTPBP4, PUM3, GNA15, NOP9, TICAM1, RIOK1, TUT7, ATP11B, PATL1, PRMT5, CDK7,
AP4E1, LIN54, SMG1P1, TUBA1C, CD99P1, MYCBP, TIGAR, ABT1, ALG10, RAD18, GPHRB, ERO1A, EIF4A3, SMAP1, YTHDF3, THG1L, CDV3, IGF2R, SLC71A3P, BCL2L12, GABPB1, TTF2, WDR36, CCNK, REST
